# high oxygen hypersensitive

Organism: Caenorhabditis elegans
Source: WormBase phenotype annotations

Animals respond to hyperoxic (high oxygen tension) conditions after a shorter exposure time compared to control.

Genes whose perturbation gives this phenotype (3):
- oxy-4 (putative cytosolic Fe-S cluster assembly factor oxy-4): (allele) WBPaper00033040; (RNAi) WBPaper00033040
- rad-8 (Reticulon-4-interacting protein 1, mitochondrial): (allele) WB:WBVar00089079
- mev-1 (Succinate dehydrogenase cytochrome b560 subunit, mitochondrial): (allele) WB:WBVar00088257

Identifier: WBPhenotype:0000466
Parent terms: is a oxygen response variant
